Set: TG(16:1(9Z)/20:5(5Z,8Z,11Z,14Z,17Z)/22:6(4Z,7Z,10Z,13Z,16Z,19Z))
Species: Homo sapiens
Database: Harmonizome dataset HMDB Metabolites of Enzymes
Link: http://www.hmdb.ca/metabolites/HMDB49005
Set type: metabolite
Association: protein-metabolite associations by manual literature curation
Measurement: association by literature curation

Genes (34):
APOA1, APOA4, APOA5, APOB, APOC3, APOE, CD36, CEL, CES1, CETP, CPT1A, CPT1B, CPT2, DGAT1, DGAT2, LIPA, LIPC, LIPE, LIPF, LIPG, LPL, MGLL, MOGAT1, MOGAT2, MOGAT3,
MTTP, P4HB, PLB1, PNLIP, PNLIPRP1, PNLIPRP2, PNPLA3, PNPLA4, SLC27A1
